Disease: Dysgammaglobulinemia
Species: Homo sapiens
Database: DisGeNET, all sources
UMLS: C0013374
Class: Disease or Syndrome

Score 0.3 or more (1):
- IGKC (immunoglobulin kappa constant)

Score 0.1 to 0.3 (3):
CD40LG, NBN, IKBKG

Score below 0.1, mostly text-mined (6):
SH2D1A, APCS, XIAP, IL4, IKZF1, MAGT1
